GO term: protein export from nucleus
Species: Xenopus tropicalis
Database: Gene Ontology annotations
Description: The directed movement of a protein from the nucleus into the cytoplasm.
Identifier: GO:0006611
Synonyms: protein export from cell nucleus; protein export out of nucleus; protein transport from nucleus to cytoplasm; protein-nucleus export
Parent terms: is a intracellular protein transport; is a nuclear export
Aspect: biological process
Evidence codes: IBA biological aspect of ancestor; IEA electronic annotation

Genes annotated directly (1):
- xpo6 (exportin 6): acts upstream of or within, IEA | involved in, IBA

Genes annotated directly: acts upstream of or within, IEA (4):
- xpo5 (exportin 5)
- xpo5.2 (exportin 5, gene 2)
- xpo1 (exportin 1)
- LOC100486598 (exportin-5)

Genes annotated directly: involved in, IBA (8):
cchcr1 desi1 ranbp3 ranbp3l strada stradb xpo4 xpo7
